Signature: Leukemia_Nath10_26genes
Species: Homo sapiens
Database: GeneSigDB
Description: Table 1. Gene expression profiling of Jurkat T cells treated with p-NO-ASA (the para isomer of NO-donating aspirin
Tissue: Leukemia
Study organism: Human
Platform: Custom Oligo Array
Source paper: PMID 20188076, Table11

Genes (26):
- ABCG2 (ATP binding cassette subfamily G member 2 (JR blood group))
- AHR (aryl hydrocarbon receptor)
- ATM (ATM serine/threonine kinase)
- B2M (beta-2-microglobulin)
- BCR (BCR activator of RhoGEF and GTPase)
- CASP10 (caspase 10)
- CASP8 (caspase 8)
- CASP9 (caspase 9)
- CDKN1B (cyclin dependent kinase inhibitor 1B)
- CDKN2D (cyclin dependent kinase inhibitor 2D)
- DDIT3 (DNA damage inducible transcript 3)
- FMO1 (flavin containing dimethylaniline monoxygenase 1)
- FMO4 (flavin containing dimethylaniline monoxygenase 4)
- GAPDH (glyceraldehyde-3-phosphate dehydrogenase)
- GSTO1 (glutathione S-transferase omega 1)
- HSPA1A (heat shock protein family A (Hsp70) member 1A)
- HSPA6 (heat shock protein family A (Hsp70) member 6)
- HSPH1 (heat shock protein family H (Hsp110) member 1)
- IGFBP6 (insulin like growth factor binding protein 6)
- NFKB1 (nuclear factor kappa B subunit 1)
- NQO1 (NAD(P)H quinone dehydrogenase 1)
- NR1I3 (nuclear receptor subfamily 1 group I member 3)
- PRDX1 (peroxiredoxin 1)
- RXRB (retinoid X receptor beta)
- SOD1 (superoxide dismutase 1)
- SOD2 (superoxide dismutase 2)
